SLC17A7 (Homo sapiens): relations recorded in curated interaction databases

SLC17A7 interacts with APBB1 (IntAct) [PMID 24284412]; DNAJC5 (IntAct/BioGRID) [PMID 29997244]; SH3GL2 (HPRD) [PMID 16606361].